# Pancreatitis pediatric

Organism: Homo sapiens
Source: Enrichr library Rare Diseases AutoRIF ARCHS4 Predictions
Set type: genes associated with a disease
Resource: https://amp.pharm.mssm.edu/geneshot/

Genes (200):
WDR81, RNF19B, CYP4F12, CREG1, SBNO2, REG3G, KLK1, PSAP, RXRA, KCNQ1, TAP1, AMPD3, PRSS2, MAP3K11, ACSL5, SLC12A7, TICAM1, PLEKHM2, SOD2, DNM2, C1QC, EHD1, SQSTM1, MGAT4B, RBM47,
FBRS, TBC1D2B, TRIM25, GPR84, EFHD2, RAB20, SELENOP, ESRRA, PIM3, CCL15-CCL14, SLCO2B1, CTRB1, ELF4, EHBP1L1, AKR7A3, REG3A, MOB3C, SPSB1, APOL6, NR1I2, SLC15A3, TSPAN8, MINK1, CTDSP1, TCIRG1,
AADAC, CTSH, LGALS9, GBP2, PIK3R5, PILRA, PRSS3P2, TOM1, PNLIPRP2, TRIP10, PPARD, OSCAR, ANPEP, PARP10, UNC93B1, CEBPB, ICAM1, INF2, IL22RA1, CD68, ACSL1, HNF4A, SQOR, MAPKAPK2, PLAUR,
SERPINA3, KIAA2013, SIGLEC1, STAT3, GK, SLC39A5, MGAT1, CASP5, TNFAIP2, ISY1-RAB43, RRBP1, SERPINA1, PRR15L, PLCB3, VDR, TEP1, AP5B1, SDF4, KHNYN, IL13RA1, TMEM176A, VNN1, CELA3A, TMBIM1, PLEKHO2,
ALDOB, REG1B, STAT6, GAA, STXBP2, NUCB1, DGAT1, ZDHHC5, ARAP1, DHX58, ETS2, RAB5C, OLFM4, RIPK1, EPS8L3, PCK2, AGPAT3, SLC38A10, TPCN1, PARP12, MAN2B1, CYP27A1, MVP, PACSIN2, SIRPA,
TNS3, ARHGAP27, GAK, CPA2, LAMP1, HLA-A, CCRL2, H6PD, PRKCD, EMILIN2, TMEM127, CTSA, BCL3, PNPLA6, SRC, CLDN23, SOCS3, MAPK13, NFKB1, NINJ1, LRP10, NR1H4, CTSZ, PLA2G1B, HCK,
CXCL16, TNIP1, SEC16B, ABCD1, TNFRSF1B, TGOLN2, ADAMDEC1, FOSL2, RAPGEF1, CES2, STK40, LILRB4, PRSS1, RELB, ARHGEF10L, C2, ARHGEF11, SUSD6, FLVCR2, REG1A, FURIN, TPP1, ZNF710, TNFRSF14, FCGRT,
CFB, MYO9B, HELZ2, OGFR, LGALS2, ZC3H12A, GRINA, VASP, IFNGR2, CLRN3, PFKFB3, TNFRSF1A, CTSD, TYMP, CREB3L3, GRAMD1A, ANXA11, GRN, CHMP4B, NFKB2, ZSWIM8, MOGAT2, LILRB2, SECTM1, SLC43A2
